insulin receptor signaling pathway
Drosophila melanogaster, Gene Ontology annotations

The series of molecular signals generated as a consequence of the insulin receptor binding to insulin.

Identifier: GO:0008286
Synonyms: insulin receptor signalling pathway
Parent terms: is a cell surface receptor protein tyrosine kinase signaling pathway; part of cellular response to insulin stimulus
Aspect: biological process
Evidence codes: IBA biological aspect of ancestor; IDA direct assay; IEA electronic annotation; IGI genetic interaction; IMP mutant phenotype; IPI physical interaction; ISS sequence or structural similarity

Genes annotated directly (33):
- Akt (Akt kinase): involved in, IDA PMID:10587646; IDA PMID:10962553; IGI with Pi3K92E PMID:10962553; IDA PMID:11862217; 12 more
- chico (chico): involved in, IGI with Pi3K92E PMID:10399915; IGI with InR PMID:10399915; IPI with InR PMID:10455177; IMP PMID:10790335; 7 more
- cnk (connector enhancer of ksr): involved in, IDA PMID:15660123
- drk (downstream of receptor kinase): involved in, IPI with chico PMID:26119340
- Dsor1 (Downstream of raf1): involved in, IDA PMID:10823906; IDA PMID:15337530; IDA PMID:23980175; IDA PMID:26119340
- fkh (fork head): involved in, IDA PMID:29045833
- foxo (forkhead box, sub-group O): involved in, IGI with Akt PMID:12893776; IGI with Akt PMID:12908874; IGI with Pi3K92E PMID:12908874; IGI with chico PMID:12908874; 6 more
- Glyp (Glycogen phosphorylase): involved in, IMP PMID:29892262
- HDAC4 (Histone deacetylase 4): involved in, IMP PMID:21565616
- Ilp1 (Insulin-like peptide 1): involved in, ISS PMID:11250149
- Ilp2 (Insulin-like peptide 2): involved in, IGI with InR PMID:11250149; IDA PMID:29491510; IMP PMID:29514084; IDA PMID:29892262
- Ilp3 (Insulin-like peptide 3): involved in, IMP PMID:25882208; ISS PMID:11250149
- Ilp4 (Insulin-like peptide 4): involved in, ISS PMID:11250149
- Ilp5 (Insulin-like peptide 5): involved in, IDA PMID:20974844; IDA PMID:29892262; ISS PMID:11250149
- Ilp6 (Insulin-like peptide 6): involved in, IMP PMID:29478858; ISS PMID:11250149
- Ilp7 (Insulin-like peptide 7): involved in, ISS PMID:11250149
- Ilp8 (Insulin-like peptide 8): involved in, ISS
- InR (Insulin-like receptor): involved in, IMP PMID:11832249; IMP PMID:20585550; IDA PMID:21707536; IMP PMID:22242005; 9 more
- Lnk (Lnk): involved in, IMP PMID:19680438; IMP PMID:20333234; IDA PMID:23590848
- mTor (mechanistic Target of rapamycin): involved in, IMP PMID:17183368; IDA PMID:21951762
- Myc (Myc): involved in, IDA PMID:19211682; IDA PMID:21951762; IDA PMID:31262815; IGI with chico PMID:31612862
- Pdk1 (Phosphoinositide-dependent kinase 1): involved in, IMP PMID:10823906; IMP PMID:11862217; IMP PMID:14645523; IMP PMID:16627617; 2 more
- Pi3K21B (Pi3K21B): involved in, IMP PMID:11832249; IMP PMID:20585550; IPI with chico PMID:22068330; IPI with Pi3K92E PMID:26839216; 1 more
- Pi3K92E (Phosphatidylinositol 3-kinase 92E): involved in, IMP PMID:10823906; IDA PMID:10962553; IMP PMID:11832249; IMP PMID:11862217; 3 more
- raptor (raptor): involved in, IMP PMID:17183368; IMP PMID:20585550
- Rheb (Ras homolog enriched in brain): involved in, IMP PMID:11782951; IMP PMID:12766776; IMP PMID:16627617
- rl (rolled): involved in, IDA PMID:10823906; IDA PMID:15337530; IDA PMID:23980175; IDA PMID:26119340
- S6k (Ribosomal protein S6 kinase): involved in, IDA PMID:11862217; IMP PMID:17183368; IMP PMID:20585550; IMP PMID:22242005; 1 more
- Sik2 (Salt-inducible kinase 2): involved in, IMP PMID:18460334
- Sik3 (Salt-inducible kinase 3): involved in, IDA PMID:21565616; IGI with InR PMID:25996931
- sima (similar): involved in, IMP PMID:16278294
- tgo (tango): involved in, IMP PMID:16278294
- Thor (thor): involved in, IDA PMID:14645523; IGI with InR PMID:33744321
